STAB1 (Homo sapiens): relations recorded in MSigDB transcription factor motif sets

STAB1 has its expression controlled by ELF1; GTF3A; MAZ; SPI1; STAT4; STAT6.